Gene list: CUX1 mouse
Species: Mus musculus
Database: Enrichr library TRRUST Transcription Factors 2019
Set type: curated targets of a transcription factor
Resource: https://www.grnpedia.org/trrust/

Genes (13):
Atp6v1e2 Ccna2 Cdkn1a Cdkn1b D7Zem1 Dctn6 Fam89b H4c14 Ncam1 Myc Pola1 Runx2 Sis
